microRNA set: NONHSAG015512
Species: Homo sapiens
Database: miEAA, NPInter mature

microRNAs (3):
- hsa-miR-369-3p
- hsa-miR-374a-3p
- hsa-miR-374b-3p
